Gene set: SPDEF
Species: Homo sapiens
Database: Harmonizome dataset Pathway Commons Protein-Protein Interactions
Description: SAM pointed domain containing ETS transcription factor. The protein encoded by this gene belongs to the ETS family of transcription factors. It is highly expressed in the prostate epithelial cells, and functions as an androgen-independent transactivator of prostate-specific antigen (PSA) promoter. Higher expression of this protein has also been reported in brain, breast, lung and ovarian tumors, compared to the corresponding normal tissues, and it shows better tumor-association than other cancer-associated molecules, making it a more suitable target for developing specific cancer therapies. Alternatively spliced transcript variants encoding different isoforms have been found for this gene. [provided by RefSeq, Nov 2011] (NCBI Entrez Gene Database, 25803)
Link: http://www.ncbi.nlm.nih.gov/gene/25803
Set type: interacting protein
Association: protein-protein associations from low-throughput or high-throughput protein-protein interaction data
Measurement: association by data aggregation

Genes (9):
MAPK15 AR MAPK8 NKX3-1 MAPK7 PCGF2 MAPK1 MAPK6 MAPK3
